microRNA set: STIM1
Species: Homo sapiens
Database: miEAA, NPInter mature

microRNAs (29):
- hsa-miR-1200
- hsa-miR-1233-3p
- hsa-miR-1275
- hsa-miR-1303
- hsa-miR-132-3p
- hsa-miR-1321
- hsa-miR-185-3p
- hsa-miR-1909-3p
- hsa-miR-1976
- hsa-miR-212-5p
- hsa-miR-216a-3p
- hsa-miR-223-3p
- hsa-miR-3065-3p
- hsa-miR-3150a-3p
- hsa-miR-339-5p
- hsa-miR-365a-3p
- hsa-miR-3681-3p
- hsa-miR-4260
- hsa-miR-4300
- hsa-miR-486-3p
- hsa-miR-496
- hsa-miR-526b-3p
- hsa-miR-542-3p
- hsa-miR-555
- hsa-miR-650
- hsa-miR-769-3p
- hsa-miR-920
- hsa-miR-939-3p
- hsa-miR-939-5p
